# electron-transferring-flavoprotein dehydrogenase activity

Organism: Rattus norvegicus
Source: Gene Ontology annotations
Aspect: molecular function
Evidence codes: IBA biological aspect of ancestor; IEA electronic annotation; ISO sequence orthology

Catalysis of the reaction: a ubiquinone + reduced [electron-transfer flavoprotein] = a ubiquinol + H+ + oxidized [electron-transfer flavoprotein].

Genes annotated directly (2):
- Aifm2 (AIF family member 2, ferroptosis suppressor): enables, IBA; IEA; ISO
- Etfdh (electron transfer flavoprotein dehydrogenase): enables, IEA; IBA; ISO

Identifier: GO:0004174
Parent terms: is a electron transfer activity; is a oxidoreductase activity, acting on the CH-NH group of donors, quinone or similar compound as acceptor
